Stem cell, Colon
Mus musculus, CellMarker 2.0

Cell Ontology: CL:0000034
Papers: Anti-inflammatory drug resistance selects putative cancer stem cells in a cellular model for genetically predisposed colon cancer. Oncology letters 2018 (PMID 29434827)
Tissue: Colon
Condition: normal

Marker genes (3):
- c-Myc: experiment (PMID 29434827)
- Cd44 (CD44 antigen): experiment (PMID 29434827)
- Prom1 (prominin 1): reported as CD133; experiment (PMID 29434827)
